Organism: Mus musculus
Source: miEAA, miRTarBase mature

microRNAs (13):
mmu-let-7b-5p, mmu-miR-466q, mmu-miR-329-3p, mmu-miR-375-3p, mmu-miR-466f-3p, mmu-miR-3089-5p, mmu-miR-693-5p, mmu-miR-669c-3p, mmu-miR-1941-5p, mmu-miR-362-5p, mmu-miR-362-3p, mmu-miR-124-3p, mmu-miR-467f

microRNA set: Mtpn
